# VEZF1 (vascular endothelial zinc finger 1)

Organism: Homo sapiens
Source: ChEA3 tissue library, lymphatic
Content: genes co-expressed with the factor in samples of this tissue

Co-expressed genes (300):
ZNF92, MKRN2, PSEN1, GID4, ZBTB21, PPM1D, ZNF284, PABPC1P3, TNFAIP6, PTH2R, RP11-15P13.1, TMEM179B, SDE2, RPS20P15, PAPOLG, RP1-37M3.8, AP000936.1, RPS4XP14, NONOP2, AL645728.1, SRSF12, FAM221B, CTD-2370N5.3, RPS3P2, MAPK6P3,
OR7E128P, RP11-314N13.10, TDRD12, STK31, TMPPE, AC004824.1, AC004824.2, STX8P1, RAB2B, TLK1, AL132640.1, RPS15AP10, IGKV1D-16, PLSCR2, CTD-2349B8.1, RP11-573M3.3, IL1A, RP3-391O22.3, PRMT8, PIWIL2, ARHGAP19-SLIT1, RP11-712B9.6, MIPEPP1, AC008522.1, TRAJ30,
PNLIPP1, HIVEP2, AC016894.1, KLF3P1, RP11-383F6.1, RP11-829H16.5, CLIP1, AP000662.9, ZNF292, RP11-96O20.4, RP11-417N10.5, ECT2L, ARFGEF2, RP11-114G11.3, RP11-300D11.3, UPF3AP3, RBBP8P1, TUBB4BP2, RP11-62J1.3, CCDC62, AL353662.1, EIF2S2P5, RP4-673D20.5, ZG16, RPL26P35,
MKI67P1, TRAJ17, NECAP1, RP11-491H9.4, SUN3, CH17-60O17.11, IGHVII-44-2D, RPL34P6, RP11-544M22.3, TRAJ4, RP11-1109M24.14, RP11-142L1.3, CTBP2P6, PPP1R13B, RP5-1073F15.1, AC062016.2, RP1-223H12.5, SDHDP2, AC013267.1, IFNA5, FOXI3, EBAG9P1, RP11-378G13.2, RP11-109M19.4, GPBP1L1,
NDUFA8P1, RPS17P5, AC010522.1, MYL12BP2, ZNF681, KRT8P34, CYCSP32, PXT1, TBX4, RNF111, RP11-428L21.2, MTNR1B, AL356289.1, CTB-10G5.1, RP11-588L15.1, RP11-883G10.1, SINHCAFP1, CTC-359D24.3, AKR1D1, CLEC9A, CLINT1, AANAT, ZNF175, RP5-1022E24.6, NUCLEOLINP1,
CTD-3116E22.6, RP11-807E13.2, TRIM32, AP001258.5, CTBP2P4, CTHRC1P1, RP11-792A8.3, PIK3CB, RP5-1000K24.2, RP11-212D19.5, GPR25, CTD-2623N2.3, RP11-77K12.7, RHOT1, RP11-383J24.2, HNRNPA1P3, AC006195.2, GAPDHP62, RPL23AP35, RP11-545M17.2, AL590762.11, RP11-457M11.6, GDPD4, AC073657.1, RP11-708L7.9,
RP11-46H11.2, OR8S1, ZNF519P4, LTV1P1, SLAIN2, IGKV3D-20, RP11-717K11.2, CYCSP55, CNKSR1, CDH10, RP11-30L15.4, PABPC1P1, NUBP1, CLN6, OR7E115P, GIT1, ZNF416, FAM228A, HMGN1P36, CHST10, PSMD10P1, CCDC59, ART1, RPL12P18, MTND3P1,
RP11-478C6.4, CHRNB1, RP11-483G21.3, BNIP3P27, RAB7B, UBE2CP2, SLC18A1, BCLAF1P2, RP11-684B2.3, RP11-406H23.5, CTC-308K20.4, ZCCHC7, AC011742.3, AL355480.2, OR52U1P, RP11-718B12.5, OR7A17, LHX4, MTND4P23, KMT2E, NDUFB5P1, NDUFB8P2, GS1-124K5.10, TRAJ8, DPPA3,
RP5-837O21.2, RPL7L1P10, FTLP10, ENPP7P8, AC079248.1, FAM193A, POU5F1P6, CDC42P4, THAP2, RPL7P41, FRMD7, RPL35P2, SUSD4, CYP2B7P, RP11-333E13.2, ZBTB6, TCP11L1, AL596220.1, TPM4P1, SLC60A1, AC107081.1, RP11-603J24.9, RP3-468K18.6, PRSS40A, TENT4B,
RP4-631H13.6, RPL21P8, ZNF180, MGAT4EP, HSF5, AMD1P4, CTC-454I21.3, RBMY2FP, PCDHA5, DCT, RP3-342P20.2, UTP25, KNOP1P2, BACH1, SYT2, FZD10, RP11-423E7.1, AGGF1P8, RP11-182I10.1, ZNF85, PABPC1L2A, KDM7A, RP11-401N16.2, TM4SF20, ZFP2,
HMGB1P14, AC131263.1, MTRNR2L5, CTC-512J12.7, TRAJ10, RP1-27O5.3, NPAT, MTRNR2L7, RP4-604A21.1, HMGN1P3, RP11-167N24.3, FAM197Y6, AKR1B10P2, DNAI3, RP11-807C20.2, RP11-428G5.7, AL022397.1, HTR1DP1, NSD3, PINX1, ZNF815P, AC005086.2, OR10AE1P, RP11-692M12.5, CEP192,
MYL7, RP11-420K14.3, FAM197Y2, RP11-267N12.2, CNTN6, TRAJ3, SNRPGP4, MAMLD1, COX7CP1, RP11-438J1.1, TMED11P, RP11-29H23.5, CTA-276O3.4, GJB2, RP3-437C15.1, AARD, SHISAL1, NFKB1, SLC5A5, WDR53, ANKRD46, ZNF280C, NDE1, HYAL4, CNBD2
